microRNA set: negative regulation of lysosome organization (GO:1905672)
Species: Mus musculus
Database: miEAA, GO Annotations indirect mature

microRNAs (2):
- mmu-miR-142a-5p
- mmu-miR-30e-5p
